microRNA family: miR-957-3p
Species: Drosophila melanogaster
Database: TargetScan Fly 7.2
Method: predicted from conserved seed matches in 3' UTRs; 8mer sites are usually the strongest, then 7mer-m8 and 7mer-A1

Predicted targets whose best site is 7mer-a1 (71):
- CG42260 (uncharacterized protein)
- skd (skuld)
- psq (pipsqueak)
- CG43901 (uncharacterized protein)
- CG14947 (uncharacterized protein)
- mamo (maternal gene required for meiosis)
- aop (anterior open)
- CG42613 (uncharacterized protein)
- mei-P26 (meiotic P26)
- yem (yemanuclein)
- Set8 (SET domain containing 8)
- CG32944 (uncharacterized protein)
- Bsg (Basigin)
- sdt (stardust)
- Eip63F-1 (Ecdysone-induced protein 63F 1)
- CG15465 (uncharacterized protein)
- homer (homer)
- Sytalpha (Synaptotagmin alpha)
- Larp4B (La-related protein 4B)
- CG13995 (uncharacterized protein)
- Myo95E (Myosin 95E)
- CG46315 (uncharacterized protein)
- hec (hector)
- Piezo (piezo)
- Nf-YC (Nuclear factor Y-box C)
- Pgant7 (Polypeptide N-Acetylgalactosaminyltransferase 7)
- mub (mushroom-body expressed)
- Syn (Synapsin)
- CG43737 (uncharacterized protein)
- Ac13E (Adenylyl cyclase 13E)
- CG33110 (uncharacterized protein)
- CG3257 (uncharacterized protein)
- CG9674 (uncharacterized protein)
- Shal (Shaker cognate l)
- erm (earmuff)
- SK (small conductance calcium-activated potassium channel)
- CASK (CASK)
- l(3)07882 (lethal (3) 07882)
- tun (tungus)
- Trf2 (TATA box binding protein-related factor 2)
- Corin (corin)
- cpx (complexin)
- rsh (radish)
- Top1 (Topoisomerase 1)
- Hmx (H6-like-homeobox)
- Frq2 (Frequenin 2)
- aus (argus)
- bol (boule)
- CG45002 (uncharacterized protein)
- RpL3 (Ribosomal protein L3)
- CCKLR-17D1 (Cholecystokinin-like receptor at 17D1)
- Rfx (Rfx)
- CHES-1-like (Checkpoint suppressor 1-like)
- CG9281 (uncharacterized protein)
- rec (recombination-defective)
- CG11000 (uncharacterized protein)
- Ace (Acetylcholine esterase)
- CG42458 (uncharacterized protein)
- bru3 (bruno 3)
- fab1 (fab1 kinase)
- CG43902 (uncharacterized protein)
- CG42337 (uncharacterized protein)
- tna (tonalli)
- eag (ether a go-go)
- gce (germ cell-expressed bHLH-PAS)
- Src64B (Src oncogene at 64B)
- Bacc (Bacchus)
- CG9727 (uncharacterized protein)
- cwo (clockwork orange)
- nAChRalpha3 (nicotinic Acetylcholine Receptor alpha3)
- CG9839 (uncharacterized protein)

Predicted targets whose best site is 7mer-m8 (26):
by, CG13698, CG15312, CG32264, CG33672, CG3566, CG42238, CG42240, CG43066, CG5281, Cp190, Dhit, Glut4EF, Hk, hrg, Oatp30B, orb, Pde9, Plc21C, pros, Prp8, pum, Rab10, Rdl, Tnpo,
trc

Predicted targets whose best site is 8mer (26):
- Galphaq (G protein alpha subunit q)
- Btk (Bruton tyrosine kinase)
- stumps (stumps)
- CG13739 (uncharacterized protein)
- mRpL21 (mitochondrial ribosomal protein L21)
- stet (stem cell tumor)
- Pura (Puratrophin-1-like)
- H15 (H15)
- eRF3 (eukaryotic translation release factor 3)
- stg1 (stargazin-like protein)
- galla-1 (galla-1)
- Elp1 (Elongator complex protein 1)
- Efa6 (Exchange factor for Arf 6)
- CG3408 (uncharacterized protein)
- Gfrl (Glial cell line-derived neurotrophic family receptor-like)
- CG10384 (uncharacterized protein)
- Vav (Vav guanine nucleotide exchange factor)
- CG8765 (uncharacterized protein)
- wake (wide awake)
- CG17075 (uncharacterized protein)
- CG13954 (uncharacterized protein)
- CG10804 (uncharacterized protein)
- CG43102 (uncharacterized protein)
- nAChRalpha1 (nicotinic Acetylcholine Receptor alpha1)
- CG6983 (uncharacterized protein)
- CG32683 (uncharacterized protein)
